Phenotype: Hyperglycerolemia
Species: Homo sapiens
Database: Human Phenotype Ontology gene annotations
Description: The concentration of glycerol in the blood circulation is above the upper limit of normal.
Identifier: HP:0040302
Synonyms: Elevated glycerol concentration; Elevated glycerol level; Elevated glycerol level in blood; Increased glycerol concentration; Increased glycerol level; Increased glycerol level in blood
Parent terms: is a Abnormal circulating glycerol concentration

Genes with this phenotype in their diseases (1):
- GK (glycerol kinase): inborn glycerol kinase deficiency (OMIM:307030, 5/5)
